Organism: Rattus norvegicus
Source: miRDB v6.0
Method: targets predicted by MirTarget, scored from 50 to 100; a score above 80 is most likely real

Predicted targets, score 80 to 90 (19):
- Ciao1 (cytosolic iron-sulfur assembly component 1)
- Dock9 (dedicator of cytokinesis 9)
- Sult5a1 (sulfotransferase family 5A, member 1)
- Zbtb7c (zinc finger and BTB domain containing 7C)
- Synm (synemin)
- Rab32 (RAB32, member RAS oncogene family)
- Mapk8 (mitogen-activated protein kinase 8)
- Lrrc27 (leucine rich repeat containing 27)
- Hoxd3 (homeo box D3)
- Mbnl2 (muscleblind-like splicing regulator 2)
- Dpf2 (double PHD fingers 2)
- Tmem114 (transmembrane protein 114)
- Nxph1 (neurexophilin 1)
- Tbl1xr1 (TBL1X/Y related 1)
- Zfand6 (zinc finger AN1-type containing 6)
- Acss2 (acyl-CoA synthetase short-chain family member 2)
- Tectb (tectorin beta)
- Xkrx (XK related, X-linked)
- Ppp2r2b (protein phosphatase 2, regulatory subunit B, beta)

Predicted targets, score 90 to 100 (1):
Praf2

microRNA: rno-miR-3580-3p
